Gene set: spindle (GO:0005819)
Organism: Caenorhabditis elegans
Source: WormEnrichr library GO Cellular Component AutoRIF
Set type: genes linked to the term through PubMed papers that mention both

Genes (81):
- air-2 (Aurora/IPL1-related protein kinase 2)
- ani-1 (Anillin-like protein 1)
- aspm-1 (Calponin-homology (CH) domain-containing protein)
- bub-1 (Mitotic checkpoint serine/threonine-protein kinase bub-1)
- cdk-1 (Cyclin-dependent kinase 1)
- ced-10 (Ras-related protein ced-10)
- cls-2 (Protein CLASP-2;TOG domain-containing protein)
- csnk-1 (Casein kinase I gamma)
- cul-2 (Cullin-2)
- cul-3 (Cullin family profile domain-containing protein;Cullin neddylation domain-containing protein;Cullin-3)
- cyb-3 (G2/mitotic-specific cyclin-B3)
- cyk-4 (Rac GTPase-activating protein 1)
- cyl-1 (Cyclin L homolog cyl-1)
- dhc-1 (Dynein heavy chain, cytoplasmic)
- dlg-1 (Disks large homolog 1)
- dli-1 (Dynein light intermediate chain)
- dog-1 (Helicase ATP-binding domain-containing protein)
- egl-13 (HMG box domain-containing protein;Transcription factor egl-13)
- egl-44 (TEA domain-containing protein;Transcription enhancer factor-like protein egl-44)
- egl-46 (Transcription factor egl-46)
- F46C5.9 (WD_REPEATS_REGION domain-containing protein)
- gei-17 (E3 SUMO-protein ligase gei-17)
- gld-2 (Poly(A) RNA polymerase gld-2;polynucleotide adenylyltransferase)
- goa-1 (Guanine nucleotide-binding protein G(o) subunit alpha)
- gpa-16 (Guanine nucleotide-binding protein alpha-16 subunit)
- gpr-1 (G-protein regulator 1)
- gpr-2 (G-protein regulator 2)
- gsk-3 (Glycogen synthase kinase-3)
- hal-3 (uncharacterized protein)
- ham-1 (Stork-head box protein ham-1)
- hecd-1 (E3 ubiquitin-protein ligase;E3 ubiquitin-protein ligase hecd-1)
- klp-15 (Kinesin motor domain-containing protein)
- klp-16 (Kinesin motor domain-containing protein)
- klp-18 (Kinesin motor domain-containing protein)
- klp-19 (Kinesin-like protein klp-19)
- klp-7 (Kinesin-like protein)
- let-99 (Protein let-99)
- lig-4 (DNA ligase IV)
- lin-14 (Protein lin-14)
- lin-28 (Protein lin-28)
- lin-41 (Protein lin-41)
- lin-5 (Spindle apparatus protein lin-5)
- mbk-2 (Dual specificity tyrosine-phosphorylation-regulated kinase mbk-2)
- mdf-1 (uncharacterized protein)
- meg-1 (Protein meg-1)
- mei-1 (Meiotic spindle formation protein mei-1)
- mei-2 (Meiotic spindle formation protein 2)
- mel-26 (Protein maternal effect lethal 26;Protein roadkill)
- mel-28 (Protein mel-28)
- mes-1 (Protein mes-1)
- mesp-1 (MEiotic SPindle)
- mex-5 (Zinc finger protein mex-5)
- mex-6 (Zinc finger protein mex-6)
- mif-2 (MIF-like protein mif-2)
- mig-5 (Segment polarity protein dishevelled homolog mig-5)
- nekl-1 (non-specific serine/threonine protein kinase)
- oma-1 (CCCH-type zinc finger protein oma-1)
- oma-2 (CCCH-type zinc finger protein oma-2)
- ostd-1 (Dolichyl-diphosphooligosaccharide--protein glycosyltransferase subunit 2)
- par-1 (Serine/threonine-protein kinase par-1)
- pig-1 (Maternal embryonic leucine zipper kinase)
- pkc-3 (Protein kinase C-like 3)
- ppfr-1 (Serine/threonine-protein phosphatase 4 regulatory subunit 1)
- pph-6 (Serine/threonine-protein phosphatase 6 catalytic subunit)
- rfl-1 (NEDD8-activating enzyme E1 catalytic subunit)
- rho-1 (Ras-like GTP-binding protein rhoA)
- sas-1 (C2 domain-containing protein)
- sax-1 (Serine/threonine-protein kinase sax-1)
- sdn-1 (Syndecan;putative syndecan)
- sfa-1 (Branchpoint-bridging protein)
- smo-1 (Small ubiquitin-related modifier)
- spd-1 (Protein regulator of cytokinesis 1)
- spn-4 (RRM domain-containing protein)
- src-1 (Tyrosine protein-kinase src-1)
- tpxl-1 (TPX2 domain-containing protein)
- ubc-9 (SUMO-conjugating enzyme UBC9)
- ulp-1 (Sentrin-specific protease)
- ulp-4 (Ubiquitin-like protease 4)
- wrm-1 (Armadillo repeat-containing protein wrm-1)
- zen-4 (Kinesin-like protein)
- zyg-1 (putative serine/threonine-protein kinase zyg-1)
